Gene set: ephx2
Organism: Homo sapiens
Source: Harmonizome dataset GeneRIF Biological Term Annotations
Set type: biological term
Association: gene-biological term associations from literature-supported statements describing functions of genes
Measurement: association by literature curation
epoxide hydrolase 2, cytoplasmic. This gene encodes a member of the epoxide hydrolase family. The protein, found in both the cytosol and peroxisomes, binds to specific epoxides and converts them to the corresponding dihydrodiols. Mutations in this gene have been associated with familial hypercholesterolemia. Alternatively spliced transcript variants have been described. [provided by RefSeq, Feb 2012] (NCBI Entrez Gene Database, 2053)

Genes (7):
CYP2C8, CYP2J2, CYP4F8, EPHX1, EPHX2, HPGD, PLA2G7
